microRNA set: transcriptionally active chromatin
Species: Homo sapiens
Database: miEAA, miRPathDB GO Cellular component mature

microRNAs (2):
- hsa-miR-18a-5p
- hsa-miR-7852-3p
